Factor: HNF1A (HNF1 homeobox A)
Organism: Homo sapiens
Source: GTRD 20.06
Method: at least one ChIP-seq meta-cluster of the factor in the promoter, -1000 to +100 bp from the transcription start site

Bound genes (2521):
5S_rRNA A1CF A4GNT AADACP1 AAMP ABALON ABCA10 ABCA12 ABCA9 ABCA9-AS1 ABCC2 ABCC3 ABCC4 ABCD1 ABCD3 ABHD12 ABI3BP ABT1 AC003687.1 AC004160.1 AC004233.1 AC004233.2 AC004828.1 AC004870.2 AC005920.1
AC005921.2 AC006146.1 AC006159.2 AC007403.1 AC007950.2 AC007991.2 AC008080.2 AC008440.3 AC008443.4 AC008572.1 AC008592.2 AC008592.4 AC008738.1 AC009133.4 AC009269.5 AC009486.1 AC010201.1 AC010327.5 AC010333.3 AC010542.2 AC010654.1 AC010761.6 AC010834.1 AC011466.1 AC011726.3
AC011815.1 AC012409.1 AC013546.1 AC020656.2 AC020908.2 AC020931.1 AC022146.2 AC023442.3 AC023906.3 AC025465.3 AC026336.2 AC026355.2 AC026803.2 AC027601.3 AC027801.1 AC055717.2 AC068205.2 AC068234.3 AC068675.1 AC068790.3 AC068985.1 AC073288.2 AC074050.2 AC074286.1 AC078880.1
AC078962.3 AC079305.1 AC079384.1 AC079385.3 AC083900.1 AC084018.2 AC084082.1 AC087501.1 AC087623.3 AC090229.1 AC091231.1 AC091820.2 AC091962.1 AC092265.1 AC092675.1 AC092810.3 AC092941.1 AC092941.2 AC093010.2 AC093512.1 AC093627.3 AC093725.1 AC096745.2 AC096920.1 AC097641.2
AC099541.1 AC104063.1 AC104823.1 AC106028.2 AC107884.2 AC108051.1 AC108752.1 AC110792.3 AC111149.2 AC114401.1 AC123595.1 AC124067.4 AC124276.1 AC127002.2 AC131254.2 AC133550.3 AC138123.1 AC142472.1 AC243585.2 AC244250.1 AC245014.3 AC254633.1 ACAA1 ACMSD ACOT6
ACOX2 ACOX3 ACOXL-AS1 ACSL5 ACSL6 ACSM2A ACSM2B ACSM3 ACSS3 ACY1 ADAM18 ADAM28 ADAT2 ADCY6 ADCY6-DT ADD3 ADH5 ADH6 AF064860.1 AFM AFP AFTPH AGBL5 AGBL5-AS1 AGMAT
AGRN AGT AGXT2 AHCYL1 AHSG AIF1L AIG1 AJ009632.2 AJUBA AKNA AKR1B10 AKR1C3 AKR1C4 AKTIP AL031123.2 AL034349.1 AL034428.1 AL049629.1 AL078581.2 AL078645.1 AL109933.1 AL110292.1 AL132712.1 AL133410.1 AL133551.1
AL137027.1 AL139230.1 AL139420.2 AL157400.5 AL158151.3 AL160290.1 AL161938.1 AL163953.1 AL352984.1 AL353708.3 AL354861.3 AL355112.1 AL355310.1 AL355870.1 AL356130.2 AL356289.1 AL356310.1 AL357518.1 AL359397.1 AL359711.2 AL359918.2 AL360012.1 AL390294.1 AL390719.2 AL391262.1
AL450468.2 AL450992.1 AL451137.2 AL513165.1 AL589990.1 AL606970.1 AL645465.1 AL662884.1 AL683887.1 AL691403.2 AL691482.3 AL807740.1 AL807757.2 ALAS1 ALB ALDH18A1 ALDH1A2 ALDOA ALG1 ALG10 ALG10B ALG13 ALG1L1P ALKBH1 AMBP
AMBRA1 AMIGO2 AMN AMOTL2 ANAPC5 ANG ANGPTL1 ANGPTL3 ANGPTL8 ANKDD1B ANKFN1 ANKRD13A ANKRD46 ANKRD52 ANKRD55-AS1 ANKS4B ANO3 ANXA10 ANXA13 ANXA2 AOC4P AOPEP AP000424.2 AP000640.1 AP000769.2
AP000864.1 AP001652.1 AP001781.1 AP001880.2 AP002383.2 AP003064.2 AP003128.1 AP003306.1 AP003419.3 AP005329.3 AP1AR AP2S1 AP3S2 API5 APLF APOA1 APOA2 APOB APOC3 APOH APOL1 APOLD1 AQP7 AQP9 ARAP2
AREG ARHGAP24 ARHGAP26 ARHGAP33 ARHGEF1 ARHGEF10L ARHGEF12 ARHGEF28 ARHGEF38 ARHGEF7 ARID4A ARID5B ARIH2 ARL1 ARL14 ARL2BPP10 ARL5B ARL6IP6 ARMC1 ARPC4 ARPC4-TTLL3 ARRB1 ARSB ARSL ART4
ASGR1 ASGR2 ASPSCR1 ASTN2-AS1 ATAD5 ATF6B ATG10 ATG13 ATG4B ATL2 ATP13A4 ATP5F1A ATP6V0A4 ATP6V0D1 ATP6V0D1-DT ATP6V1E2 ATP6V1G2 ATP6V1G2-DDX39B ATP9B ATXN2 AXDND1 B3GALNT2 B3GALT5 B4GALT1-AS1 B4GAT1
B4GAT1-DT BACE1 BAG6 BAIAP2L2 BANF1 BANK1 BANP BAZ2A BBOX1 BBX BCAM BCAP31 BCAR1 BCAR3 BCKDK BCL2L15 BCL3 BCL9 BCO1 BDH1 BHLHE40 BHMT BICD1 BICDL1 BIN1
BKGD BLOC1S5 BLOC1S5-TXNDC5 BMP4 BNC2 BORCS5 BPHL BTBD16 BTN2A2 BTRC BUB1 C11orf68 C12orf74 C12orf75-AS1 C17orf75 C1GALT1 C1orf105 C1orf21 C1orf220 C1orf226 C1RL C1S C2 C22orf46P C2CD3
C2CD5 C2orf42 C3 C4BPA C4BPB C5 C6orf52 C6orf58 C8A C8B C8orf44 C9orf72 C9orf78 CA5A CACNA1D CALD1 CALM2 CAPG CAPZA2 CARF CASK CASP4 CASP5 CASTOR3P CATSPERB
CAV2-DT CBS CC2D2A CCAR2 CCDC107 CCDC121 CCDC146 CCDC150 CCDC192 CCDC198 CCDC3 CCDC57 CCDC59 CCDC86 CCL20 CCN2 CCNB1IP1 CCR2 CCRL2 CCT3 CCT8 CD109 CD14 CD164 CD81
CDC14B CDC26 CDC42BPA CDC42EP4 CDC42SE2 CDCA2 CDCA7 CDCP2 CDH12 CDH16 CDH17 CDH26 CDHR2 CDK11A CDK12 CDK19 CDK5RAP1 CDK6 CDKL1 CDON CECR3 CELSR1 CEMIP2 CENPM CENPT
CENPU CEP112 CEP170B CEP44 CES1 CFAP20 CFAP221 CFAP251 CFAP65-AS1 CFDP1 CFI CFLAR-AS1 CHD6 CHEK2 CHILL1 CHN2 CHP1 CHST11 CHST9 CIAO3 CITED2 CKAP5 CKS1B CLASP1 CLCF1
CLDN12 CLDN6 CLDN7 CLEC4E CLEC4OP CLIP1 CLK4 CLNK CLTRN CLVS1 CLYBL CMC2 CNDP2 CNKSR3 CNN3 CNTD1 CNTRL COA3 COASY COBLL1 COG1 COG3 COMMD4 COMMD6P1 COMMD9
COPS2 COPS4 COQ10B COX11 COX16 COX4I1 COX7A2 CP CPB2 CPD CPM CPN1 CPQ CPSF2 CPSF4 CPXM1 CRAT37 CRB3 CREB3L2 CREB5 CRIPTO CRK CRPP1 CRYZ CRYZL2P-SEC16B
CS CSMD1 CSNK1G1 CST13P CSTF3 CTNNB1 CTPS1 CTSA CTSB CUEDC1 CUEDC2 CUL4A CUL9 CWC25 CYB5A CYP1B1 CYP1B1-AS1 CYP2B6 CYP3A43 CYP8B1 CYREN CYRIB CYSTM1 CYTH1 CYTIP
DAGLB DAPK2 DCAF11 DCAF5 DCDC1 DCDC2 DCLRE1A DCPH1 DCUN1D4 DDC DDX10 DDX47 DECR1 DECR2 DEFB130C DEFB130D DEGS1 DENND2B DENND3 DENND3-AS1 DEPP1 DEPTOR DERA DGAT2 DHODH
DHRS13 DHTKD1 DHX33 DHX8 DIAPH1 DIAPH3-AS1 DIDO1 DIP2C-AS1 DISC1 DIXDC1 DKK1 DLC1 DLEU2 DLGAP1-AS3 DMGDH DMTN DMXL1 DNAAF10 DNAH11 DNAH2 DNAH3 DNAH5-AS1 DNAJC11 DNAJC16 DNAJC17
DNAJC2 DNMBP DOCK4 DOCK6 DOCK7 DORIP1 DPF3 DPP4 DPP9 DPYSL2 DRAP1 DRC7 DRC9 DRG2 DSG1-AS1 DSP DSP-AS1 DST DTWD1 DUSP5 DUSP6 DUT DYNLL1P6 DZANK1 DZIP1L
EARS2 ECHDC1 ECT2 EDEM2 EDEM3 EDRF1-DT EEIG1 EEPD1 EFCAB13 EFCAB7 EFHB EFHC2 EFL1 EFNA1 EFNA5 EGOT EHD1 EIF1AD EIF2A EIF2B1 EIF2D EIF3E EIF3K EIF4A2 EIF4E2
EIF6 ELF1 ELF3 ELMO2P1 ELMOD3 ELP2 ELP3 EMC2 EMC3 EMC8 EML2 ENAH ENC1 ENKUR ENPP3 ENSG00000100101 ENSG00000124224 ENSG00000139323 ENSG00000146147 ENSG00000150526 ENSG00000156273 ENSG00000159216 ENSG00000174840 ENSG00000176912 ENSG00000178457
ENSG00000178636 ENSG00000179101 ENSG00000180385 ENSG00000181355 ENSG00000187534 ENSG00000196295 ENSG00000197099 ENSG00000197670 ENSG00000197912 ENSG00000203307 ENSG00000204055 ENSG00000206120 ENSG00000213104 ENSG00000213118 ENSG00000213310 ENSG00000213594 ENSG00000213946 ENSG00000214439 ENSG00000214581 ENSG00000214646 ENSG00000215110 ENSG00000215154 ENSG00000215380 ENSG00000217825 ENSG00000218261
ENSG00000218617 ENSG00000220412 ENSG00000220848 ENSG00000223749 ENSG00000224032 ENSG00000224093 ENSG00000224157 ENSG00000224366 ENSG00000224415 ENSG00000224467 ENSG00000224579 ENSG00000225302 ENSG00000225329 ENSG00000225650 ENSG00000225760 ENSG00000226580 ENSG00000227028 ENSG00000227036 ENSG00000227775 ENSG00000228144 ENSG00000228154 ENSG00000228262 ENSG00000228293 ENSG00000228620 ENSG00000228695
ENSG00000228903 ENSG00000229143 ENSG00000229155 ENSG00000230021 ENSG00000230124 ENSG00000230165 ENSG00000230570 ENSG00000230647 ENSG00000230918 ENSG00000230952 ENSG00000231369 ENSG00000231529 ENSG00000231988 ENSG00000232874 ENSG00000233255 ENSG00000233396 ENSG00000233780 ENSG00000234678 ENSG00000234690 ENSG00000235200 ENSG00000235214 ENSG00000235354 ENSG00000235494 ENSG00000235537 ENSG00000235629
ENSG00000236053 ENSG00000236333 ENSG00000236751 ENSG00000237490 ENSG00000237934 ENSG00000237945 ENSG00000238123 ENSG00000239332 ENSG00000241146 ENSG00000242797 ENSG00000243694 ENSG00000244167 ENSG00000244255 ENSG00000245750 ENSG00000245910 ENSG00000245958 ENSG00000247844 ENSG00000248458 ENSG00000248685 ENSG00000248966 ENSG00000249069 ENSG00000249262 ENSG00000249740 ENSG00000249746 ENSG00000249776
ENSG00000249934 ENSG00000249985 ENSG00000250362 ENSG00000250496 ENSG00000250678 ENSG00000250910 ENSG00000251292 ENSG00000251526 ENSG00000251685 ENSG00000253257 ENSG00000253320 ENSG00000253428 ENSG00000253543 ENSG00000253552 ENSG00000253603 ENSG00000253822 ENSG00000254170 ENSG00000254455 ENSG00000255014 ENSG00000255146 ENSG00000255254 ENSG00000255330 ENSG00000255585 ENSG00000255951 ENSG00000256128
ENSG00000256159 ENSG00000256371 ENSG00000256514 ENSG00000256861 ENSG00000257097 ENSG00000257390 ENSG00000257512 ENSG00000257878 ENSG00000257894 ENSG00000257920 ENSG00000258101 ENSG00000258325 ENSG00000258457 ENSG00000258773 ENSG00000258793 ENSG00000258892 ENSG00000258941 ENSG00000258957 ENSG00000259132 ENSG00000259375 ENSG00000259409 ENSG00000259467 ENSG00000259522 ENSG00000259579 ENSG00000259641
ENSG00000259670 ENSG00000259900 ENSG00000260101 ENSG00000260156 ENSG00000260173 ENSG00000260247 ENSG00000260678 ENSG00000260729 ENSG00000260735 ENSG00000260851 ENSG00000260905 ENSG00000260914 ENSG00000260927 ENSG00000261067 ENSG00000262001 ENSG00000262099 ENSG00000262294 ENSG00000262801 ENSG00000262879 ENSG00000263809 ENSG00000264057 ENSG00000264630 ENSG00000265758 ENSG00000266575 ENSG00000266955
ENSG00000266973 ENSG00000267001 ENSG00000267280 ENSG00000267375 ENSG00000267653 ENSG00000267678 ENSG00000268133 ENSG00000268744 ENSG00000268870 ENSG00000270024 ENSG00000270269 ENSG00000270694 ENSG00000270714 ENSG00000270798 ENSG00000270839 ENSG00000271943 ENSG00000272502 ENSG00000272677 ENSG00000272888 ENSG00000273047 ENSG00000273062 ENSG00000273171 ENSG00000273269 ENSG00000273724 ENSG00000274430
ENSG00000275033 ENSG00000275198 ENSG00000275395 ENSG00000275414 ENSG00000276067 ENSG00000276418 ENSG00000276470 ENSG00000276784 ENSG00000277831 ENSG00000278144 ENSG00000278400 ENSG00000278922 ENSG00000278951 ENSG00000279146 ENSG00000279160 ENSG00000279180 ENSG00000279268 ENSG00000279320 ENSG00000279368 ENSG00000279591 ENSG00000279592 ENSG00000279602 ENSG00000279746 ENSG00000280057 ENSG00000280151
ENSG00000280152 ENSG00000280326 ENSG00000280364 ENSG00000280426 ENSG00000280453 ENSG00000281721 ENSG00000282950 ENSG00000283352 ENSG00000283627 ENTPD1-AS1 ENTPD5 EPCAM EPCIP-AS1 EPHA4 EPO EPS8 ERI2 ERLN ESAM-AS1 ESF1 ESYT1 ESYT3 ETV4 ETV5 EVA1A-AS
EVA1B EVL EXD2 EXOC3L4 EXOSC3 EYS F11 F13B F2 FAAP20 FABP1 FABP3 FAM107B FAM114A2 FAM117B FAM131A FAM149A FAM169BP FAM186A FAM20C FAM227B FAM228B FAM3B FAM43B FAM47E
FARP2 FARS2-AS1 FAS FASTKD1 FASTKD2 FASTKD4 FBXL18 FBXO17 FBXO31 FBXO48 FBXO8 FBXW7 FCGRT FCRL2 FCRL3-AS1 FCSK FDXR FERMT1 FERMT2 FGA FGB FGD4 FGD6 FGF14 FGF5
FGFR4 FGGY FGL1 FKBP10 FLJ42393 FMC1 FMC1-LUC7L2 FOXA2 FOXA3 FOXJ3 FOXN2 FOXN3 FOXP1 FRA10AC1 FRG1 FRG1-DT FRG1CP FRK FRMD3 FRMD4B FRMPD2 FSIP1 FTCD FTLP10 FTSJ1
FUBP1 FUT5 FXYD2 FYN G3BP2 G6PC1 G6PC3 GAL3ST1 GALK2 GALM GALNT11 GARS1 GAS2 GATAD2B GATB GATC GATM GBA1 GCC2-AS1 GCKR GCLC GCNT3 GDF15 GDF9 GFI1B
GFM1 GGA3 GGH GGT1 GHET1 GHITM GID8 GINS1 GJB1 GJB2 GJB4 GJC1 GLB1 GLB1L GLIS2 GLIS3 GLTPD2 GLYATL1 GLYCTK GMNN GNAI1 GNG11 GOLGA3 GOLIM4 GOLM2
GOLT1A GORASP2 GPN1 GPR137 GPR160 GPR176 GPR176-DT GPR39 GPRC5C GPX1 GPX2 GRAMD2B GRB7 GRHL2 GRK5 GRN GSAP GSTCD GSTO1 GTF2A1 GTF2A1-AS1 GTF2H3 GTF2H4 GTF2IP12 GTF2IRD1P1
GTF3C3 GUCA2B H2AC15 H2BC14 H2BC15 H2BP5 H3C9P H4C2 H4C3 HAAO HABP2 HAL HAMP HARBI1 HAUS1 HAVCR1 HCG20 HDAC4 HDAC5 HECW1 HECW2-AS1 HEMK1 HES1 HEXA HEXA-AS1
HEXB HEXIM1 HEXIM2-AS2 HGD HGFAC HIBADH HIP1R HISLA HJV HKDC1 HMGB1 HMGN4 HMGXB3 HMOX1 HMOX2 HNF1A HNF1A-AS1 HNF4A HNF4G HNMT HNRNPA1P21 HNRNPD HNRNPU HOXA10 HOXA10-HOXA9
HOXB-AS3 HPCAL1 HPN HPR HPX HRG HRH1 HS1BP3-IT1 HS2ST1 HSD17B2 HSPA12A HSPD1 HSPE1 HSPE1-MOB4 HUS1 HYCC2 IBTK ID1 ID2 ID2-AS1 IDH1 IDH1-AS1 IDH2 IDH3B IDO1
IER5 IFIT3 IFT52 IFT56 IFTAP IGDCC4 IGF1R IGF2BP2-AS1 IGFBP1 IGFL2 IGHMBP2 IGLV3-9 IGLVV-58 IKBKG IKZF4 IL20RB IL4I1 IL4R ILF3 ILF3-DT ILK INAVA ING1 INHBE INTS12
INTS14 INTS3 IP6K2 IPO4 IQGAP2 IREB2 IRF2 IRF2-DT IRF2BP1 IRF2BPL IRS1 ISCU ISLR2 ISOC2 ISX ISY1 ISY1-RAB43 ITFG2-AS1 ITGB1-DT ITGB3BP ITGB5 ITGB6 ITIH1 ITIH2 ITPRID2
JMJD1C JPX JRK JUP KANK1 KAT5 KBTBD6 KBTBD6-DT KCNIP4 KCNJ16 KCNQ5 KCTD10 KCTD9 KDM1A KDM8 KDSR KHK KIAA0586 KIAA1217 KIAA2012 KIF12 KIF13A KIF16B KIF3B KIFC3
KLB KLC4 KLHDC10 KLHDC7A KLHL12 KLHL20 KLHL6-AS1 KMO KRABD3 KRAS KRR1 KRT223P KRT5 KRT8 KRTAP3-1 KYNU LAD1 LAMA2 LAMP1 LAMTOR2 LAPTM4A LBR LCK LCN2 LCOR
LDLRAD2 LDLRAD4 LEAP2 LEKR1 LGR4 LGR5 LHFPL5 LIMA1 LIMCH1 LIME1 LIN54 LIN7A LINC-PINT LINC00114 LINC00160 LINC00216 LINC00242 LINC00261 LINC00339 LINC00410 LINC00543 LINC00562 LINC00680 LINC00870 LINC00907
LINC00941 LINC00957 LINC01089 LINC01091 LINC01124 LINC01270 LINC01293 LINC01393 LINC01411 LINC01484 LINC01485 LINC01506 LINC01519 LINC01549 LINC01559 LINC01589 LINC01619 LINC01625 LINC01635 LINC01671 LINC01767 LINC01775 LINC01781 LINC01820 LINC01831
LINC01843 LINC01909 LINC02015 LINC02026 LINC02028 LINC02068 LINC02098 LINC02166 LINC02274 LINC02275 LINC02288 LINC02291 LINC02410 LINC02418 LINC02453 LINC02499 LINC02532 LINC02535 LINC02541 LINC02542 LINC02608 LINC02733 LINC02735 LINC02739 LINC02831
LINC02882 LINC02889 LINC02902 LINC03016 LINC03017 LINC03064 LINC03123 LIPC LIPC-AS1 LIPG LLGL2 LMBR1 LMF2 LMNA LMNTD2 LMO7 LNCATV LOC100128362 LOC100419761 LOC100420119 LOC100422188 LOC100505985 LOC100507250 LOC101928565 LOC105370777
LOC105371006 LOC105371773 LOC105374041 LOC105374428 LOC105375050 LOC105378933 LOC107986837 LOC112267969 LOC124900291 LOC124900361 LOC124900476 LOC124900534 LOC124901526 LOC124902013 LOC124903567 LOC124904154 LOC124904332 LOC124904890 LOC124905013 LOC124906194 LOC124906209 LOC127814295 LOC158434 LOC388282 LOC389602
LOH12CR2 LONP2 LPIN2 LPP LRAT LRATD1 LRATD2 LRIG1 LRMDA LRP2 LRP3 LRP4-AS1 LRP6 LRRC28 LRRC31 LRRC41 LRRC49 LRRC75B LRRC8C LRRFIP2 LSG1 LTA4H LTAP1 LUZP6 LYRM1
LYZ MAB21L3 MACF1 MAF MAGI1-IT1 MALAT1 MALRD1 MAN1C1 MAN2A1 MANCR MANSC1 MAP1LC3B MAP2K1 MAP2K3 MAP2K6 MAP3K11 MAP3K7 MAP3K7CL MAP3K9 MAPK10 MAPKAPK5P1 MARCHF8 MASP1 MAZ MBTPS2
MCEE MCM3 MCPH1 MCRS1 MDC1 MDGA2 MDH1B MDK MDM4 MECOM MECR MED15 MED23 MED4 MEF2C MEMO1 MET Metazoa_SRP METTL25 MEX3A MFF MFF-DT MGAT3 MGST2 MIA2
MICAL2 MICU1 MID1IP1 MIDN MIOS MIPOL1 MIR101-2 MIR147A MIR1538 MIR155HG MIR194-2HG MIR300 MIR30A MIR3131 MIR3142HG MIR3189 MIR3681HG MIR375 MIR3922 MIR3923 MIR3936HG MIR429 MIR4437 MIR4453HG MIR4673
MIR4677 MIR4727 MIR4790 MIR5094 MIR5188 MIR548AW MIR549A MIR5707 MIR6076 MIR6081 MIR618 MIR629 MIR676 MIR7150 MIR7973-1 MITF MIX23 MKLN1 MKLN1-AS MKRN1 MLEC MLLT3 MMP15 MMP7 MNAT1
MNX1 MOGAT3 MPDU1 MPDU1-AS1 MPHOSPH10 MPHOSPH9 MPP1 MPPE1 MPZL2 MPZL3 MRAS MROH7 MRPL15 MRPL16 MRPL2 MRPL20 MRPL21 MRPL39 MRPL44 MRPL46 MRPS11 MRPS23 MRPS28 MRPS31 MRPS31P5
MRPS7 MSH5 MSH5-SAPCD1 MSI2 MSL1 MST1L MTA2 MTATP6P11 MTCL3 MTCO1P12 MTCO3P11 MTF2 MTHFD1L MTIF2 MTMR11 MTMR12 MTMR14 MTND3P1 MTTP MTX3 MYADM MYCBP2 MYL12A MYOCOS MYORG
N4BP1 N4BP2L1 NAA40 NAALADL1 NAALADL2 NABP1 NAGPA NAPA NAPSA NAT8 NAV3 NCAPD2P1 NCAPH2 NCOA7 NDC1 NDEL1 NDRG1 NDUFAF5 NDUFAF6 NDUFB1 NDUFB3 NDUFB7 NDUFS7 NEAT1 NEDD4
NEDD4L NEK2 NEK8 NELL1-AS1 NET1 NEURL2 NEURL3 NFAT5 NFE2L2 NFIB NFKBIA NFKBIL1 NFKBIZ NHLRC2 NHLRC3 NHSL1 NKD1 NLGN1 NME1 NME1-NME2 NNMT NOL12 NOLC1 NORAD NOSIP
NPC1L1 NPIPB8 NPPA-AS1 NPSR1-AS1 NQO2 NQO2-AS1 NR0B2 NR1D1 NR1H4 NR2F1 NR2F1-AS1 NR2F6 NR5A2 NRAD1 NRBP1 NRDE2 NREP NRP1 NRP2 NRXN3 NSF NSFL1C NSL1 NSMCE2 NSUN6
NT5DC3 NTHL1 NTRK3 NUCKS1 NUDC NUDT13 NUDT7 NUDT9 NUF2 NUP107 NUP153 NUP93 NUTF2 NXN OGFRL1 OGT OIP5 OLFM1 OLFM4 OLFML2B OPTN OR2S2 OR2T6 OR52K3P OSBPL10
OSBPL6 OSER1 OSER1-DT OSMR OVCH2 OVGP1 OXR1 P3H4 PACSIN2 PAFAH2 PAH PAK1IP1 PALM PANK1 PANK3 PAPOLG PAQR7 PAQR9 PAQR9-AS1 PARD3 PAXBP1 PBLD PBX1 PCBD1 PCBP1-AS1
PCBP2 PCDHB2 PCGF5 PCID2 PCK1 PCLAF PCNX3 PCSK1N PCSK9 PCYT1B PDE4D PDE4DIP PDGFRB PDK4 PDSS2 PDZK1IP1 PDZPH1P PEBP1 PECR PES1 PEX12 PEX13 PEX3 PFKFB4 PGAM1
PGC PHF23 PHF8 PHIP PHKB PHLDB1 PHLDB2 PI3 PIGG PIGH PIGL PIK3R1 PIM1 PITX1-AS1 PKHD1 PKIB PKLR PLA1A PLA2G6 PLAAT5 PLCB2 PLCXD2 PLD1 PLEKHA1 PLEKHG3
PLEKHM1 PLEKHM3 PLG PLLP PLOD2 PLOD3 PLPP5 PLPPR1 PLSCR4 PLSCR4P1 PLXNB1 PMEL PMPCB PMS2CL PNKD PNN PNO1 PNP POC1B-GALNT4 POFUT3 POLDIP3 POLG POLG-DT POLI POLR1H
POLR1HASP POLR3A POLR3E POLR3F POR POU2AF1 POU6F2 POU6F2-AS1 PPAT PPFIBP2 PPP1CC PPP1R14C PPP1R21 PPP1R37 PPP2CB PPP2R5C PPP4R3A PPP6R1 PPRC1 PRAMEF31P PRCP PRDX1 PRKCE PRKCH PRKG1-AS1
PRLR PRMT5 PRMT5-DT PROC PRODH2 PROSER1 PRPF31 PRPF4 PRPF40A PRPF40B PRPSAP1 PRR15 PRR5 PRR5-ARHGAP8 PRRG2 PRRT1B PSCA PSD4 PSMA3-AS1 PSMB7 PSMC2 PSMC3 PSMD3 PSMD4 PSMG4
PTBP1 PTCD1 PTCH1 PTEN PTGFR PTK2 PTP4A1 PTPA PTPRD PTPRM PUM1 PUM3 PUS10 QRSL1 R3HDML-AS1 RAB11FIP3 RAB11FIP5 RAB33B RAB3IL1 RAB3IP RAB3IP-DT RAB4A RAB5B RABGAP1L RAD51B
RAI14 RANBP1 RAP1GAP RASA2 RASSF6 RASSF7 RBBP5 RBBP8 RBL1 RBM25 RBM39 RBM47 RBP4 RBPJ RBPMS-AS1 RBSN RCAN1 RCC1 RCL1 RDH10 RDH10-AS1 RDH12 RDUR RESF1 RETSAT
REXO4 REXO5 RFC1 RFESD RGN RGS20 RGS22 RGS3 RGS5 RGS9 RHBG RHEX RHOBTB3 RHOQ RIC1 RIC8B RIN2 RIPK4 RIT1 RMDN1 RMDN2 RMND1 RMP24 RN7SKP103 RN7SL132P
RN7SL296P RN7SL353P RN7SL418P RN7SL51P RN7SL741P RNA5SP241 RNA5SP252 RNA5SP268 RNA5SP448 RNASE4 RNF111 RNF13 RNF14 RNF166 RNF186 RNF217 RNF43 RNPEPL1 RNU11 RNU12 RNU2-55P RNU2-63P RNU4-1 RNU4-2 RNU4-86P
RNU4ATAC RNU4ATAC16P RNU5A-1 RNU5B-1 RNU5E-1 RNU6-1025P RNU6-1031P RNU6-107P RNU6-1251P RNU6-1299P RNU6-433P RNU6-439P RNU6-531P RNU6-599P RNU6-714P RNU6-784P RNU6-798P RNU7-148P RNU7-70P RNVU1-14 RNVU1-15 RNVU1-19 RNVU1-6 RNY1 RNY4P10
ROCK1P1 RPH3AL RPL18 RPL21P42 RPL21P43 RPL23AP77 RPL23AP85 RPL26 RPL26L1 RPL26L1-AS1 RPL27 RPL34P18 RPL35A RPL7 RPL7P20 RPL9P14 RPL9P6 RPRD1B RPS11 RPS12 RPS20 RPS27 RPS2P34 RPS6 RPS7
RREB1 RRM1 RRM2 RRN3 RRP12 RRP7A RRP8 RSPH14 RSRC1 RTF1 RTKN RTN4 RTN4IP1 RUFY3 RUVBL1 RXRB S100A10 S100A11 S100A16 SAAL1 SARDH SASH1 SASS6 SAT2 SATB1
SBF2 SCAP SCAT8 SCG5 SCIRT SCMH1 SCML4 SCOC SDC2 SDR9C7 SEC22B SEC23B SEC24A SECISBP2 SECISBP2L SEL1L SELENOF SELENOK SELENOP SEMA3A SEMA4A SEMA4G SEMA6A SEPTIN7P1 SERGEF
SERP1 SERPINA1 SERPINA10 SERPINA11 SERPINA4 SERPINA5 SERPINA6 SERPINA7 SERPIND1 SERPINE1 SERPINF1 SERPINF2 SETD1B SF3B6 SFI1 SFPQ SFSWAP SFTA2 SFTA3 SFXN4P1 SFXN5 SGIP1 SGK1 SGK2 SGPP1
SGPP2 SH2B1 SH2D4A SH3BP4 SH3PXD2A SH3RF2 SH3TC1 SH3YL1 SHANK2 SHBG SHFL SHH SHKBP1 SIGIRR SIN3B SIPA1L3 SIRT4 SIX4 SKA1 SLC11A2 SLC13A3 SLC17A1 SLC17A2 SLC17A3 SLC17A4
SLC22A11 SLC22A12 SLC22A5 SLC23A1 SLC24A1 SLC25A12 SLC25A13 SLC25A25 SLC25A42 SLC25A45 SLC25A48 SLC26A3 SLC27A2 SLC2A4RG SLC30A1 SLC30A6 SLC30A6-DT SLC33A1 SLC34A1 SLC34A2 SLC35D4 SLC36A1 SLC37A4 SLC38A11 SLC38A2
SLC38A2-AS1 SLC38A6 SLC38A9 SLC39A10 SLC39A3 SLC39A5 SLC39A6 SLC44A1 SLC44A4 SLC45A4 SLC4A1AP SLC4A2 SLC4A4 SLC4A7 SLC51B SLC5A2 SLC5A9 SLC6A12 SLC7A2 SLC7A9 SLC9A1 SLCO1A2 SLCO2B1 SLCO4A1 SLCO4A1-AS1
SLCO5A1 SLCO5A1-AS1 SLF1 SLFN13 SLIRP SLMAP SMAD3 SMAD6 SMAD7 SMARCA2 SMARCD1 SMARCD2 SMG1 SMG1P5 SMG5 SMG6 SMG8 SMIM2-AS1 SMIM24 SMLR1 SMPD1 SNCAIP-AS3 SNHG3 SNORA13 SNORA74C-1
SNORC SNORD101 SNORD114-27 SNORD114-28 SNORD118 SNORD54 SNRPB2 SNRPB2P1 SNRPE SNU13 SNX15 SNX9 SOAT2 SOCS2 SORBS2 SORBS3 SORD2P SORL1 SOSTDC1 SOX2 SOX6 SOX9-AS1 SP3 SP5 SPACA1
SPAG11B SPAST SPATA13 SPATA20 SPATS2L SPDL1 SPECC1L SPEG SPG11 SPHK1 SPHK2 SPINK13 SPINK5 SPNS1 SPON2 SPOP SPP1 SPRED2 SPRY1 SPTLC1 SPTSSB SQSTM1 SRARP SRC SRFBP1
SRI SRPK2 SSBP1 SSR3 SSTR5 SSTR5-AS1 ST3GAL2 ST6GAL1 ST6GALNAC1 STAG3L3 STARD13-AS STAT1 STAT3 STAT4 STAT5B STAT6 STEAP2 STIM2 STK11IP STK16 STK31 STON2 STX16 STX16-NPEPL1 STX18
STX18-AS1 STXBP1 STXBP4 SUCLG1 SULT2A1 SUN3 SUOX SUPT7L SV2A SVIL SWT1 SYMPK SYNE1 SYNE2 SYNJ1 SYNRG SYT8 SYTL3 TAB1 TAB3 TACO1 TACR1-AS1 TADA3 TAF1 TAF11
TAF1D TAFA2 TANK TAOK3 TARS2 TAS2R19 TASOR TATDN3 TBC1D10A TBC1D19 TBC1D8 TBCB TBCK TBL1X TBPL1 TBX15 TBX2 TCF12 TCF7L2 TCIM TCIRG1 TCN2 TDG TEDC1 TENM4-AS1
TERF1 TESK2 TEX15 TF TFEC TFPT TFRC TGFBI TGFBR1 TGFBR2 TGFBR3 TGIF1 TGILR THADA THAP10 THAP2 THBS4 THSD4 THUMPD1 TIA1 TIMM22 TIMM9 TINAG TJP2 TK2
TKT TLCD1 TLE1 TLE1-DT TLE4 TLK1 TLR5 TM4SF4 TM9SF3 TMBIM4 TMCC1 TMED10 TMED6 TMEM115 TMEM123 TMEM132D-AS2 TMEM161B-DT TMEM212 TMEM245 TMEM252 TMEM252-DT TMEM72 TMEM79 TMEM86B TMPPE
TNFSF15 TNS1 TNS3 TOMM20 TOP3B TOR1A TOR1AIP1 TOR1AIP2 TOX4 TPD52 TPD52L1 TPM1 TPP2 TPST2 TPT1 TRAF3IP2 TRAPPC10 TRAPPC2B TRAV13-2 TRBV12-1 TRBV12-5 TRIAP1 TRIB1 TRIM23 TRIM29
TRIM44 TRIM5 TRIP4 TRIR TRMT13 TRMT1L TRMT2A TRMT44 TRMT61B TSC1 TSC2 TSC22D2 TSFM TSLIG3B TSPAN18 TSPAN8 TSSC4 TTC33 TTC39A TTC39C TTR TUBA4B TUBB2B TUFM TVP23B
TXK TXLNGY TXNIP TXNRD2 TYMS TYW3 TZMP1 U2SURP U91324.1 UAP1 UBB UBC UBE2D2 UBE2E3 UBE2F UBE2F-SCLY UBE3B UBQLN4 UBR1 UCA1 UGCG UGGT1 UGT1A1 UGT1A6 UGT2A3
UGT2A3P7 UGT2B10 UGT2B11 UGT2B4 UGT2B7 UGT8 UHRF2 UNC45A UNC93A UPP1 UPP2-IT1 UQCC4 UQCC6 UQCRH UQCRQ UROS USF3 USP15 USP17L24 USP20 USP3 USP30 USP36 USP43 USP53
USP54 USPL1 UTP3 UTRN UTS2B VARS2 Vault-3 VCPIP1 VEPH1 VILL VIRMA VIRMA-DT VMP1 VNN3P VPS25 VPS33A VPS41 VPS50 VPS51 VPS53 VRK3 VTA1 VTRNA1-1 VTRNA1-2 VTRNA1-3
VTRNA2-1 VWA5B2 VWA7 WASHC2C WASHC2FP WASHC5 WBP4 WDHD1 WDR11 WDR11-DT WDR12 WDR24 WDR31 WDR36 WDR41 WDR72 WDR82 WEE2-AS1 WSB2 WWOX-AS2 WWTR1 XKR4 XTBD1 YAP1 YJU2B
YPEL2 YTHDC1 Y_RNA Z82244.2 Z93241.1 Z93930.3 Z97198.1 Z99572.1 ZBED3 ZBED3-AS1 ZBP1 ZBTB20 ZBTB3 ZBTB38 ZBTB40 ZC3H10 ZC3H11D ZC3H7A ZC3HC1 ZCCHC10 ZCCHC2 ZCCHC4 ZCCHC8 ZFAND6 ZFAT
ZFP36L1 ZFP57 ZFYVE19 ZHX3 ZMIZ1 ZMIZ1-AS1 ZNF101 ZNF114 ZNF143 ZNF143-AS1 ZNF165 ZNF174 ZNF212 ZNF256 ZNF26 ZNF271P ZNF329 ZNF331 ZNF354B ZNF438 ZNF441 ZNF443 ZNF462 ZNF486 ZNF500
ZNF547 ZNF569 ZNF570 ZNF572 ZNF609 ZNF611 ZNF652 ZNF69 ZNF76 ZNF761 ZNF768 ZNF775 ZNF799 ZNF827 ZNHIT1 ZNHIT6 ZPLD1 ZSCAN16-AS1 ZSCAN30 ZSCAN32 ZZEF1
